Organism: Mus musculus
Source: Alliance of Genome Resources disease annotations
Evidence codes: IEA electronic annotation

Associated genes (1):
- Stag3 (STAG3 cohesin complex component): implicated via orthology, IEA based on STAG3 (Hsa)

Disease: primary ovarian insufficiency 8
A primary ovarian insufficiency that has material basis in homozygous mutation in the STAG3 gene on chromosome 7q22.
Identifier: DOID:0080865
Synonyms: POF8; premature ovarian failure 8; primary ovarian failure 8
Parent terms: is a autosomal recessive disease; is a primary ovarian insufficiency
